# regulation of hair follicle cell proliferation

Organism: Mus musculus
Source: Gene Ontology annotations
Aspect: biological process
Evidence codes: IMP mutant phenotype

Any process that modulates the frequency, rate or extent of hair follicle cell proliferation.

Genes annotated directly (1):
- Runx1 (runt related transcription factor 1): acts upstream of or within, IMP PMID:21464233

Further genes annotated to more specific terms (1):
- Fgf10 (fibroblast growth factor 10)

Identifier: GO:0071336
Parent terms: is a regulation of cell population proliferation
Regulates: regulates hair follicle cell proliferation
Child terms with annotated genes: positive regulation of hair follicle cell proliferation (1)
